Disease: menstrual cycle-dependent periodic fever
Species: Homo sapiens
Database: GenCC gene-disease validity submissions
Identifier: MONDO:0044660

Genes (1):
- HTR1A (5-hydroxytryptamine receptor 1A): limited (autosomal dominant, Ambry Genetics); limited (autosomal dominant, PanelApp Australia) PMID:21990073
